Organism: Homo sapiens
Source: GeneSigDB
Tissue: Prostate
Study organism: Human
Platform: Affymetrix array (custom)
Source paper: PMID 15532095, Table31

Genes (122):
ABCC4, AC093223.1, AC142525.3, ACADSB, ACSF2, ADAM9, AGR2, AKAP12, ANAPC5, ANGPTL2, ANXA6, AOC3, C19orf48P, C7, CAMKK2, CANT1, CAPG, CAV1, CAV2, CCK, CCNG2, CHN1, CHRNA2, CLU, CNN1,
COPB2, CRYAB, CSRP1, CYBA, DAPK1, DCLRE1A, DES, DPT, EFEMP1, EFEMP2, EFNA1, ELAPOR1, ENPP2, ENTPD6, ESD, FAM174B, FASN, FGF1, FGFR2, FLII, FLNC, FMOD, FOLH1, GJA1, GJB1,
GLG1, GLYATL1, GPX3, GPX7, GSTM4, GSTP1, HSD17B4, HSPB1, ID4, IDH1, IFI27, ILK, INPP5D, ITGA1, JAK1, KIF13B, KIT, KRT14, KRT15, KRT17, KRT18, KRT5, LDHB, LGALS3, LGALS3BP,
LYPLA1, MANBAL, MAPK6, MSRB1, MTMR3, MYB, NDN, NME1, NME2, NPM1, NSF, NTN4, ODC1, OGN, PDLIM1, PEA15, PENK, PIK3R1, PRAC1, PRDX4, PTGS1, PTN, RAB11A, RFK, RTN1,
S100A6, SERPINB5, SFTPA2, SHTN1, SLC12A4, SLC14A1, SLC18A2, SLC26A2, SMAD6, TACC1, TGFB1I1, TGFB3, TGFBR3, TJP1, TP53INP1, TRPM4, TSPAN1, UAP1, VSNL1, VWA5A, WIF1, ZNF217

Signature: Prostate_Kristiansen05_188genes
Table 3. List of 188 differentially expressed genes identified from microdissected prostate tissue by the Golub method Genes labelled with S were also found to be differentially expressed in published datasets; genes labelled with NS were not found in other published datasets; and genes labelled with NA could not be identified on microarrays used by other groups. The column ‘No of expts’ indicates in how many different experiments (publications) the gene was found in the meta analysis  and the column ‘% differentially expressed’ indicates the percentage of experiments in which the q-value was below 25%.
